Organism: Mus musculus
Source: Gene Ontology annotations
Aspect: molecular function
Evidence codes: IBA biological aspect of ancestor; IEA electronic annotation; ISO sequence orthology; ISS sequence or structural similarity

Genes annotated directly (4):
- Aifm1 (apoptosis-inducing factor, mitochondrion-associated 1): enables, ISO
- Aldh2 (aldehyde dehydrogenase 2, mitochondrial): enables, ISO
- Hsd17b8 (hydroxysteroid 17-beta dehydrogenase 8): enables, ISS; IEA; ISO
- Qdpr (quinoid dihydropteridine reductase): enables, IBA; ISO

Shown not to apply (1):
- Cryz (crystallin, zeta): enables, ISS

GO term: NADH binding
Binding to the reduced form, NADH, of nicotinamide adenine dinucleotide, a coenzyme involved in many redox and biosynthetic reactions.
Identifier: GO:0070404
Synonyms: NAD (reduced) binding; reduced NAD binding; reduced nicotinamide adenine dinucleotide binding
Parent terms: is a anion binding; is a NAD binding
